Organism: Rattus norvegicus
Source: Rat Genome Database disease ontology annotations
Evidence codes: ISO sequence orthology

Genes annotated directly (1):
- Erbb2 (erb-b2 receptor tyrosine kinase 2): ISO from CTD PMID:29044505

Disease: Circulating Neoplastic Cells
Exfoliate neoplastic cells circulating in the blood and associated with metastasizing tumors.
Identifier: DOID:9007568
Synonyms: Circulating Neoplastic Cell; Circulating Tumor Cell; circulating tumor cells; Embolic Tumor Cell; Embolic Tumor Cells; Neoplasm Circulating Cell
Parent terms: is a Neoplasm Metastasis
